Gene set: MCAM
Species: Homo sapiens
Database: Harmonizome dataset Pathway Commons Protein-Protein Interactions
Description: melanoma cell adhesion molecule.  (NCBI Entrez Gene Database, 4162)
Link: http://www.ncbi.nlm.nih.gov/gene/4162
Set type: interacting protein
Association: protein-protein associations from low-throughput or high-throughput protein-protein interaction data
Measurement: association by data aggregation

Genes (140):
ACTN4, ADAM10, ADD1, ADRB2, AGR2, AKT1, ANXA1, ANXA2, ANXA6, AP1B1, AP2A2, AP2B1, ARHGEF10L, ATF7IP, ATP1A1, ATP1B3, BPNT1, CAMK2G, CAND1, CAPZB, CAV1, CD19, CD44, CD63, CD81,
CD9, CDC42, CDCP1, CLIC4, CLTA, CLTC, COBLL1, CST4, CSTA, CTNNA1, DAAM1, DNM2, DSTN, DTYMK, EHD1, EIF3M, ENO1, EPB41L1, EPCAM, EZR, FCHO2, FLNA, FLNB, FLNC, FN1,
FYN, GALK1, GET3, GPA33, HLA-A, HLA-B, HLA-DRB1, HSPA1L, IGF2BP2, IGLL1, IGSF8, ILF3, IQGAP1, ITGA2, ITGA3, ITGA6, ITGAV, ITGB1, ITGB4, ITGB5, IWS1, KRAS, KRT1, LAMP1, LGALS1,
LPCAT2, MAPRE1, MIF, MME, MOGS, MSN, MUC13, MYL12A, MYL6, MYL6B, MYO1A, NEO1, NPM1, NT5E, P4HB, PDCD10, PDIA6, PHACTR4, PIP, PITPNB, PLCB3, PLEC, PRKDC, PRNP, PTGES2,
PTGFRN, PTK2B, PTTG1IP, RAB12, RAB14, RAB15, RAB1A, RAB5C, RAB6A, RAB7A, RAC1, RAC2, RAP1A, RDX, RHOB, RRAS, RSU1, SDCBP, SELE, SLC1A5, SLC25A11, SLC2A1, SLC2A14, SLC2A3, SLC3A2,
SLC44A1, SLC7A1, SPTAN1, SPTBN1, SRP14, SYNGR2, TFRC, TOMM34, TOMM70, TSPAN14, TSPAN9, UBC, UBE2O, UBQLN2, WASHC4
